Highly expressed in Adipocyte
Mus musculus, miEAA, Cellular miRNAome Highly expressed mature

microRNAs (13):
- mmu-let-7c-5p
- mmu-let-7f-5p
- mmu-miR-100-5p
- mmu-miR-10a-5p
- mmu-miR-10b-5p
- mmu-miR-125b-5p
- mmu-miR-127-3p
- mmu-miR-143-3p
- mmu-miR-199a-3p
- mmu-miR-21a-5p
- mmu-miR-22-3p
- mmu-miR-26a-5p
- mmu-miR-99b-5p
